Relations of Homo sapiens MIA3 in curated interaction databases, through Pathway Commons

MIA3 interacts with ADAM30 (BioGRID) [PMID 33961781]; ADGRG5 (BioGRID) [PMID 33961781]; AGR2 (BioGRID) [PMID 30575818]; AKAP1 (BioGRID) [PMID 34079125]; ALG13 (BioGRID) [PMID 29395067]; ALK (IntAct/BioGRID) [PMID 35384245]; AMOT (BioGRID) [PMID 34079125]; ANO4 (BioGRID) [PMID 33961781]; ANO6 (IntAct/BioGRID) [PMID 28514442, 33961781]; APOB (BioGRID) [PMID 27138255]; ASPH (BioGRID) [PMID 33961781]; ATP2A1 (BioGRID) [PMID 34079125]; AURKB (IntAct/BioGRID) [PMID 29568061]; AXL (IntAct/BioGRID) [PMID 35384245]; B3GAT1 (BioGRID) [PMID 34079125]; BACE2 (BioGRID) [PMID 33961781]; BCAP31 (BioGRID) [PMID 34079125]; BRK1 (BioGRID) [PMID 33961781]; CACNA1A (IntAct/BioGRID) [PMID 21078624]; CALR3 (BioGRID) [PMID 34079125]; CALU (BioGRID) [PMID 34079125]; CANX (IntAct/BioGRID) [PMID 29568061]; CEP135 (BioGRID) [PMID 34079125]; CEP55 (IntAct/BioGRID) [PMID 25416956]; CFC1 (BioGRID) [PMID 33961781].
MIA3 interacts with CFTR (IntAct) [PMID 36012204]; CKAP4 (BioGRID) [PMID 34079125]; CLEC4E (BioGRID) [PMID 34709727]; CLIC3 (IntAct/BioGRID) [PMID 32296183]; CLTA (BioGRID) [PMID 34079125]; CLTB (BioGRID) [PMID 35271311]; CNPY3 (BioGRID) [PMID 36966971]; COL7A1 (IntAct/BioGRID) [PMID 19269366, 27413011]; COLEC10 (BioGRID) [PMID 26186194]; CRTAP (IntAct/BioGRID) [PMID 26186194, 28514442, 33961781]; CTAGE1 (IntAct/BioGRID) [PMID 30021884]; CTAGE15 (IntAct/BioGRID) [PMID 30021884]; CTAGE6 (IntAct/BioGRID) [PMID 28514442, 33961781]; CTAGE7P (BioGRID) [PMID 33961781]; CTSB (BioGRID) [PMID 34709727]; CTSL (BioGRID) [PMID 34709727]; CTSS (BioGRID) [PMID 34709727]; CUL4A (BioGRID) [PMID 36688959]; CYP2C9 (BioGRID) [PMID 34079125]; DERL1 (BioGRID) [PMID 34079125]; DIABLO (BioGRID) [PMID 32877691]; DNAJB11 (BioGRID) [PMID 33957083]; DNAJB12 (BioGRID) [PMID 33957083]; DNAJB9 (BioGRID) [PMID 33957083, 33961781]; DNAJC1 (BioGRID) [PMID 33957083].
MIA3 interacts with DNAJC10 (BioGRID) [PMID 33957083]; DNAJC16 (BioGRID) [PMID 33957083]; DNAJC25 (BioGRID) [PMID 33957083]; DNAJC3 (BioGRID) [PMID 33957083]; DNAJC30 (BioGRID) [PMID 33957083]; DPP4 (BioGRID) [PMID 34709727]; ECEL1 (BioGRID) [PMID 33961781]; EDN3 (BioGRID) [PMID 33961781]; EMD (BioGRID) [PMID 34079125]; EPHA10 (IntAct/BioGRID) [PMID 35384245]; EPHA8 (IntAct/BioGRID) [PMID 35384245]; ERBB2 (IntAct/BioGRID) [PMID 35384245]; ERGIC1 (BioGRID) [PMID 34079125]; ERGIC2 (BioGRID) [PMID 34079125]; ESR2 (IntAct/BioGRID) [PMID 25604459, 29509190]; EWSR1 (BioGRID) [PMID 24999758]; EYA2 (IntAct/BioGRID) [PMID 27880917]; FAM120C (BioGRID) [PMID 29395067]; FAM167A (IntAct/BioGRID) [PMID 28514442, 33961781]; FBXO2 (BioGRID) [PMID 33961781]; FGFR1 (IntAct/BioGRID) [PMID 35384245]; FHIP2A (IntAct) [PMID 34882091]; FKBP8 (BioGRID) [PMID 32877691]; FLT4 (IntAct/BioGRID) [PMID 35384245]; FMR1 (IntAct/BioGRID) [PMID 29395067, 32525608].
MIA3 interacts with FXR1 (BioGRID) [PMID 29395067]; FXR2 (IntAct/BioGRID) [PMID 25416956, 29395067]; GABRE (IntAct/BioGRID) [PMID 26186194, 28514442, 33961781]; GGH (BioGRID) [PMID 33961781]; GJA1 (BioGRID) [PMID 34079125]; GJD3 (BioGRID) [PMID 34079125]; GPRC5B (BioGRID) [PMID 33961781]; GSK3A (BioGRID) [PMID 36779422]; GSK3B (BioGRID) [PMID 36779422]; GXYLT1 (BioGRID) [PMID 33961781]; HAO2 (IntAct/BioGRID) [PMID 28514442, 33961781]; HLA-DRA (BioGRID) [PMID 33961781]; HLA-DRB1 (BioGRID) [PMID 33961781]; HNRNPA1L2 (IntAct/BioGRID) [PMID 26496610]; HNRNPL (BioGRID) [PMID 28611215]; HOMER3 (IntAct/BioGRID) [PMID 32296183]; HSD17B11 (BioGRID) [PMID 34079125]; HSD17B14 (IntAct/BioGRID) [PMID 27107012]; HSD3B7 (BioGRID) [PMID 34079125]; HSPA13 (BioGRID) [PMID 33957083]; HSPA5 (BioGRID) [PMID 33957083]; IGF1R (IntAct/BioGRID) [PMID 35384245]; ITGAX (BioGRID) [PMID 17726152]; KBTBD4 (BioGRID) [PMID 33417871]; KRT8 (BioGRID) [PMID 34079125].
MIA3 interacts with LATS1 (BioGRID) [PMID 34079125]; LATS2 (BioGRID) [PMID 24255178]; LENG8 (IntAct/BioGRID) [PMID 32296183]; LMAN1 (BioGRID) [PMID 34079125]; LMBR1L (BioGRID) [PMID 31073040]; LNPK (BioGRID) [PMID 34079125]; LRRC59 (BioGRID) [PMID 34079125]; MARCHF5 (IntAct/BioGRID) [PMID 26186194, 28514442, 33961781]; MIA2 (IntAct/BioGRID) [PMID 21525241, 25202031, 26186194, 27138255, 27170179, 28514442 and 1 more]; MICOS10 (BioGRID) [PMID 22114354]; MOB3C (BioGRID) [PMID 37536630]; MTMR14 (BioGRID) [PMID 26186194]; MTMR7 (IntAct/BioGRID) [PMID 28514442, 33961781]; MTNR1B (IntAct/BioGRID) [PMID 26514267]; NCK2 (IntAct/BioGRID) [PMID 32296183]; NCR3 (BioGRID) [PMID 33961781]; NDC80 (BioGRID) [PMID 34079125]; NIN (BioGRID) [PMID 28718761]; NOP56 (BioGRID) [PMID 34079125]; NTRK1 (BioGRID) [PMID 25921289]; NUP155 (BioGRID) [PMID 34079125]; NXPH3 (BioGRID) [PMID 33961781]; OCLN (BioGRID) [PMID 33961781]; P3H1 (BioGRID) [PMID 26186194, 33961781]; PANX1 (BioGRID) [PMID 34079125].
MIA3 interacts with PATL1 (BioGRID) [PMID 29395067]; PDGFRB (IntAct/BioGRID) [PMID 35384245]; PDIA4 (BioGRID) [PMID 34079125]; PPFIBP2 (BioGRID) [PMID 33961781]; PRDM14 (IntAct/BioGRID) [PMID 25416956]; PRG2 (BioGRID) [PMID 33961781]; PRRC2B (BioGRID) [PMID 29395067]; PRTN3 (BioGRID) [PMID 33961781]; PTPN1 (BioGRID) [PMID 32877691]; PTPRN (IntAct/BioGRID) [PMID 27880917]; PXMP2 (BioGRID) [PMID 34079125]; PXN (BioGRID) [PMID 34079125]; QPRT (BioGRID) [PMID 26186194]; RAB4A (BioGRID) [PMID 34079125]; RAB5A (BioGRID) [PMID 34079125]; RAB9A (BioGRID) [PMID 34079125]; REEP5 (BioGRID) [PMID 34079125]; RHOA (BioGRID) [PMID 31871319]; RHOT2 (BioGRID) [PMID 32877691]; RIPK4 (IntAct/BioGRID) [PMID 26972000]; RMDN3 (BioGRID) [PMID 32877691]; RNF4 (BioGRID) [PMID 29180619]; RNF43 (BioGRID) [PMID 34702444]; ROR2 (IntAct/BioGRID) [PMID 35384245]; RPN1 (BioGRID) [PMID 34079125].
MIA3 interacts with RPN2 (BioGRID) [PMID 34079125]; SAV1 (IntAct/BioGRID) [PMID 24255178]; SCFD1 (BioGRID) [PMID 24842878]; SDF2L1 (BioGRID) [PMID 33961781]; SEC11A (BioGRID) [PMID 33961781]; SEC16A (BioGRID) [PMID 28442536]; SEC23A (IntAct/BioGRID) [PMID 19269366, 28442536, 32296183]; SEC24C (BioGRID) [PMID 19269366]; SEC61B (BioGRID) [PMID 34079125]; SEC62 (BioGRID) [PMID 32788342, 34079125]; SERPINA10 (IntAct/BioGRID) [PMID 28514442, 33961781]; SERPINA12 (IntAct/BioGRID) [PMID 28514442, 33961781]; SERPINA3 (BioGRID) [PMID 33961781]; SERPINA5 (IntAct/BioGRID) [PMID 28514442, 33961781]; SERPINA7 (IntAct/BioGRID) [PMID 26186194, 28514442, 33961781]; SIDT2 (BioGRID) [PMID 33961781]; SIGLEC12 (IntAct/BioGRID) [PMID 26186194, 28514442, 33961781]; SIRPD (BioGRID) [PMID 33961781]; SIRT6 (BioGRID) [PMID 34244565]; SLC25A46 (BioGRID) [PMID 32877691]; SLC39A5 (IntAct/BioGRID) [PMID 28514442, 33961781]; SLC39A7 (BioGRID) [PMID 33961781]; SMAP2 (BioGRID) [PMID 29395067]; SORT1 (IntAct/BioGRID) [PMID 26496610]; SPCS2 (BioGRID) [PMID 26186194, 33961781].
MIA3 interacts with SPCS3 (BioGRID) [PMID 33961781]; SRPRB (IntAct/BioGRID) [PMID 26186194, 28514442, 33961781]; SSR1 (BioGRID) [PMID 34079125]; ST7 (BioGRID) [PMID 29395067]; STIM1 (BioGRID) [PMID 34079125]; STX4 (BioGRID) [PMID 34079125]; STX6 (BioGRID) [PMID 34079125]; STX7 (BioGRID) [PMID 34079125]; SYCE1 (BioGRID) [PMID 33961781]; SYNE3 (BioGRID) [PMID 34079125]; TACC3 (IntAct/BioGRID) [PMID 26496610]; TAFA4 (IntAct/BioGRID) [PMID 28514442, 33961781]; TAX1BP1 (BioGRID) [PMID 33545068]; TCTN1 (IntAct/BioGRID) [PMID 26638075]; TDRD3 (BioGRID) [PMID 29395067]; TGOLN2 (BioGRID) [PMID 35696571]; TMEM106A (BioGRID) [PMID 33961781]; TMEM106B (BioGRID) [PMID 33545068]; TMEM87A (BioGRID) [PMID 33961781]; TMPO (BioGRID) [PMID 34079125]; TMPRSS11B (BioGRID) [PMID 34709727]; TMPRSS2 (BioGRID) [PMID 34709727]; TMT1A (BioGRID) [PMID 34079125]; TOMM20 (IntAct/BioGRID) [PMID 29568061]; TRIM27 (IntAct/BioGRID) [PMID 25416956].
MIA3 interacts with TRIM67 (BioGRID) [PMID 36215168]; TTYH1 (BioGRID) [PMID 33961781]; UQCC1 (BioGRID) [PMID 33961781]; VAPA (BioGRID) [PMID 34079125]; VIRMA (BioGRID) [PMID 29507755]; VNN2 (IntAct/BioGRID) [PMID 28514442, 33961781]; VPS18 (IntAct/BioGRID) [PMID 26496610]; VPS33B (BioGRID) [PMID 29778605]; WWOX (BioGRID) [PMID 24550385]; XRN1 (BioGRID) [PMID 29395067]; ZNF444 (BioGRID) [PMID 26186194, 33961781]; ZRANB1 (BioGRID) [PMID 33853758, 35944360].
MIA3 is in a complex with MIA2 (CORUM) [PMID 27413011]; PREB (CORUM) [PMID 27413011].